Disease: Mesial temporal sclerosis
Species: Homo sapiens
Database: DisGeNET, all sources
UMLS: C2062593
Class: Disease or Syndrome

Score below 0.1, mostly text-mined (8):
- SCN1A (sodium voltage-gated channel alpha subunit 1)
- AGT (angiotensinogen)
- AGTR2 (angiotensin II receptor type 2)
- PRNP (prion protein (Kanno blood group))
- REN (renin)
- STK38 (serine/threonine kinase 38)
- HEMGN (hemogen)
- PGR-AS1 (PGR antisense RNA 1)
